Parietal Foramina 1
Homo sapiens, Rat Genome Database disease ontology annotations

Identifier: DOID:9004888
Synonyms: PFM1
Parent terms: is a parietal foramina
Evidence codes: IAGP association of genotype and phenotype

Genes annotated directly (1):
- MSX2 (msh homeobox 2): IAGP from ClinVar; IAGP from OMIM; IAGP from ClinVar PMID:25741868; 1 more
